GO term: negative regulation of mast cell differentiation
Species: Homo sapiens
Database: Gene Ontology annotations
Description: Any process that decreases the rate, frequency or extent of mast cell differentiation, the process in which a relatively unspecialized myeloid precursor cell acquires the specialized features of a mast cell. A mast cell is a cell that is found in almost all tissues containing numerous basophilic granules and capable of releasing large amounts of histamine and heparin upon activation.
Identifier: GO:0060377
Parent terms: is a negative regulation of myeloid leukocyte differentiation; is a regulation of mast cell differentiation
Regulates: negatively regulates mast cell differentiation
Aspect: biological process
Evidence codes: IEA electronic annotation; ISS sequence or structural similarity

Genes annotated directly (1):
- ZFPM1 (zinc finger protein, FOG family member 1): involved in, ISS; IEA
